Life stage: Brugia L1
Species: Brugia malayi
Database: WormBase development annotations
Description: The first stage larva.
Identifier: WBls:0000079
Synonyms: L1 larva Bma
Parent terms: is a occurrent; is a L1; part of Brugia larval stage

Genes expressed at this stage (1):
- Bma-dpy-18.1 (Uncharacterized protein): WBPaper00041825
